# 19724859-Table2

Organism: Homo sapiens
Source: Harmonizome dataset GeneSigDB Published Gene Signatures
Set type: PubMedID
Association: gene-PubMedID associations by PubMedID of publication reporting gene signature
Measurement: association by data aggregation

Genes (26):
NAPA, PLK3, STARD13, NPR2, SMOC2, ABI3, SALL2, SEPTIN1, ADAMTS1, MAP4, WWP2, PDGFRL, CCN2, C3, GNAI2, FOSB, PDZRN3, FXYD6, NXN, RGS2, CYFIP2, DUSP1, BTG2, TOM1L2, SLIT3,
SASH1

Study: PMID:19724859
Link: http://genesigdb.org/genesigdb/signaturedetail.jsp?signatureId=19724859-Table2
